Organism: Arabidopsis thaliana
Source: Gene Ontology annotations
Aspect: biological process
Evidence codes: IEA electronic annotation; IMP mutant phenotype

Genes annotated directly (1):
- ENT1 (equilibrative nucleotide transporter 1): involved in, IMP PMID:21642237

Genes annotated directly: involved in, IEA (22):
PUP14, ATPUP13, PUP18, PUP5, PUP12, PUP7, PUP1, AT4G18205, PUP15, PUP4, PUP16, AT4G18220, PUP10, PUP2, ATPUP20, AT1G57980, PUP6, PUP11, PUP8, PUP19, PUP17, PUP3

GO term: purine nucleoside transmembrane transport
The process in which a purine nucleoside is transported across a membrane. A purine nucleoside is a purine base covalently bonded to a ribose or deoxyribose sugar.
Identifier: GO:0015860
Synonyms: purine nucleoside membrane transport
Parent terms: is a purine-containing compound transmembrane transport; is a nucleoside transmembrane transport
